Organism: Homo sapiens
Source: Probes & Drugs

Targets (19):
- AMPC: biochemical pActivity 5.4
- CA: biochemical pActivity 6.26; cellular pActivity 6.26
- CA1 (carbonic anhydrase 1): biochemical pActivity 4.34
- CA12 (carbonic anhydrase 12): biochemical pActivity 8.07
- CA13 (carbonic anhydrase 13): biochemical pActivity 7.37
- CA14 (carbonic anhydrase 14): biochemical pActivity 5.19
- CA15: biochemical pActivity 5.06
- CA2 (carbonic anhydrase 2): biochemical pActivity 6.53
- CA4 (carbonic anhydrase 4): biochemical pActivity 5.88
- CA5A (carbonic anhydrase 5A): biochemical pActivity 4.82
- CA5B (carbonic anhydrase 5B): biochemical pActivity 5.02
- CA6 (carbonic anhydrase 6): biochemical pActivity 6.11
- CA7 (carbonic anhydrase 7): biochemical pActivity 7.35
- CA9 (carbonic anhydrase 9): biochemical pActivity 7.48
- CAN2: biochemical pActivity 6.42
- CYNT: biochemical pActivity 6.35
- MTCA1: biochemical pActivity 5.03
- MTCA2: biochemical pActivity 4.47
- NCE103: biochemical pActivity 5.96

Compound: Orthanilamide
